adult ellipsoid body ring neuron R4d
Drosophila melanogaster, Alliance of Genome Resources curated wild-type expression

Ring neuron R4 whose arborization in the ellipsoid body is largely restricted to the outermost part of the ellipsoid body outer central domain (Renn et al., 1999; Omoto et al., 2018). It has glomerular dendrites restricted to the lateral part of the superior bulb (Omoto et al., 2018). In the ellipsoid body, it synapses to E-PG neurons, as well as forming inhibitory connections with other R4d neurons (Turner-Evans et al., 2020). It is GABAergic (Turner-Evans et al., 2020).

Identifier: FBbt:00007538
Synonyms: ER4d; R4d neuron; ring neuron R4 distal
Parent terms: is a adult ellipsoid body ring neuron R4

Genes expressed here (6):
- 5-HT7 (5-hydroxytryptamine (serotonin) receptor 7): (adult stage, in situ reporter) PMID:36876123; (adult stage, in situ reporter) PMID:34696823
- Alp4 (Alkaline phosphatase 4): (pharate adult stage P11(ii), in situ reporter) PMID:20187144; (adult stage, in situ reporter) PMID:22190420; 19 more
- FMRFa (FMRFamide): (adult stage, in situ reporter) PMID:24605774
- Dop1R1 (Dopamine 1-like receptor 1): (adult stage, immunohistochemistry) PMID:22361394
- ccb (central complex broad): (adult stage, in situ reporter) PMID:31285267
- ChAT (Choline acetyltransferase): (adult stage, in situ reporter) PMID:24605774
